Set: bap1
Organism: Homo sapiens
Source: Harmonizome dataset GeneRIF Biological Term Annotations
Set type: biological term
Association: gene-biological term associations from literature-supported statements describing functions of genes
Measurement: association by literature curation
BRCA1 associated protein-1 (ubiquitin carboxy-terminal hydrolase). This gene belongs to the ubiquitin C-terminal hydrolase subfamily of deubiquitinating enzymes that are involved in the removal of ubiquitin from proteins. The encoded enzyme binds to the breast cancer type 1 susceptibility protein (BRCA1) via the RING finger domain of the latter and acts as a tumor suppressor. In addition, the enzyme may be involved in regulation of transcription, regulation of cell cycle and growth, response to DNA damage and chromatin dynamics. Germline mutations in this gene may be associated with tumor predisposition syndrome (TPDS), which involves increased risk of cancers including malignant mesothelioma, uveal melanoma and cutaneous melanoma. [provided by RefSeq, May 2013] (NCBI Entrez Gene Database, 8314)

Genes (16):
ARID1A, BAP1, BARD1, BRAF, BRAP, BRCA1, CDKN2A, CUL1, E2F1, HCFC1, KDM6A, NF2, PBRM1, SETD2, UBE2O, YY1
